Phenotype: chemical compound accumulation: abnormal (polyphosphate)
Species: Saccharomyces cerevisiae S288C
Database: Saccharomyces Genome Database phenotype annotations
Parent terms: is a chemical compound accumulation: abnormal

Genes whose perturbation gives this phenotype (253):
- GPM3 (phosphoglycerate mutase family protein GPM3): null, systematic mutation set PMID:17107617
- PTC6: null, systematic mutation set PMID:17107617
- REG1: null, systematic mutation set PMID:17107617
- VMA6: null, systematic mutation set PMID:17107617
- BUR2 (Bur2p): null, systematic mutation set PMID:17107617
- UGA3: null, systematic mutation set PMID:17107617
- YKL118W: null, systematic mutation set PMID:17107617
- ERP4: null, systematic mutation set PMID:17107617
- GOS1: null, systematic mutation set PMID:17107617
- CIK1: null, systematic mutation set PMID:17107617
- DGA1: null, systematic mutation set PMID:17107617
- ALT2: null, systematic mutation set PMID:17107617
- INM2: null, systematic mutation set PMID:17107617
- SNX4: null, systematic mutation set PMID:17107617
- TCO89: null, systematic mutation set PMID:17107617
- MRPL33: null, systematic mutation set PMID:17107617
- ENV9 (Env9p): null, systematic mutation set PMID:17107617
- MET7: null, systematic mutation set PMID:17107617
- TOS7: null, systematic mutation set PMID:17107617
- EMC5: null, systematic mutation set PMID:17107617
- DIN7: null, systematic mutation set PMID:17107617
- REX4: null, systematic mutation set PMID:17107617
- CMC1: null, systematic mutation set PMID:17107617
- BMH2: null, systematic mutation set PMID:17107617
- NIT3: null, systematic mutation set PMID:17107617
- ICE2: null, systematic mutation set PMID:17107617
- PRK1: null, systematic mutation set PMID:17107617
- ECM14: null, systematic mutation set PMID:17107617
- GSP2: null, systematic mutation set PMID:17107617
- COX14: null, systematic mutation set PMID:17107617
- YLR255C: null, systematic mutation set PMID:17107617
- VTC1: null, systematic mutation set PMID:17107617
- ERG24: null, systematic mutation set PMID:17107617
- ERG6 (sterol 24-C-methyltransferase): null, systematic mutation set PMID:17107617
- SEC66: null, systematic mutation set PMID:17107617
- AKR1: null, systematic mutation set PMID:17107617
- SKN7 (kinase-regulated stress-responsive transcription factor SKN7): null, systematic mutation set PMID:17107617
- YOL162W: null, systematic mutation set PMID:17107617
- TEF4: null, systematic mutation set PMID:17107617
- TVP15: null, systematic mutation set PMID:17107617
- PEX10: null, systematic mutation set PMID:17107617
- BIL1: null, systematic mutation set PMID:17107617
- YPL261C (uncharacterized protein): null, systematic mutation set PMID:17107617
- ATG20 (Atg20p): null, systematic mutation set PMID:17107617
- HIR2: null, systematic mutation set PMID:17107617
- GAT2: null, systematic mutation set PMID:17107617
- MRPL27: null, systematic mutation set PMID:17107617
- LAM5: null, systematic mutation set PMID:17107617
- YBL100C: null, systematic mutation set PMID:17107617
- REV7: null, systematic mutation set PMID:17107617
- GCR2 (Gcr2p): null, systematic mutation set PMID:17107617
- YDR114C: null, systematic mutation set PMID:17107617
- THO2: null, systematic mutation set PMID:17107617
- VMA13: null, systematic mutation set PMID:17107617
- TAF14: null, systematic mutation set PMID:17107617
- THP2: null, systematic mutation set PMID:17107617
- DPL1: null, systematic mutation set PMID:17107617
- SWM1: null, systematic mutation set PMID:17107617
- RPO41: null, systematic mutation set PMID:17107617
- PRB1: null, systematic mutation set PMID:17107617
- ARP5: null, systematic mutation set PMID:17107617
- RIM1: null, systematic mutation set PMID:17107617
- CKA2: null, systematic mutation set PMID:17107617
- VMA8: null, systematic mutation set PMID:17107617
- ADE3: null, systematic mutation set PMID:17107617
- KRE6: null, systematic mutation set PMID:17107617
- PEP5: null, systematic mutation set PMID:17107617
- RPL27A: null, systematic mutation set PMID:17107617
- SSP2: null, systematic mutation set PMID:17107617
- SMI1 (Smi1p): null, systematic mutation set PMID:17107617
- APS3: null, systematic mutation set PMID:17107617
- YBL012C: null, systematic mutation set PMID:17107617
- YOL079W: null, systematic mutation set PMID:17107617
- YDR124W: null, systematic mutation set PMID:17107617
- TES1: null, systematic mutation set PMID:17107617
- APL6: null, systematic mutation set PMID:17107617
- RDR1: null, systematic mutation set PMID:17107617
- MGR3: null, systematic mutation set PMID:17107617
- PPN1: null, classical genetics, polyphosphate overplus (phosphate starvation followed by hig, unique distribution of longer chain polyphosphates (average chain length greater than 150 Pi residue PMID:11102525
- CNM67: null, systematic mutation set PMID:17107617
- SNT309: null, systematic mutation set PMID:17107617
- SUR2: null, systematic mutation set PMID:17107617
- MRPS16: null, systematic mutation set PMID:17107617
- VPS33: null, systematic mutation set PMID:17107617
- YGR151C: null, systematic mutation set PMID:17107617
- MIR1: null, systematic mutation set PMID:17107617
- MEP1: null, systematic mutation set PMID:17107617
- ODC1: null, systematic mutation set PMID:17107617
- MON1: null, systematic mutation set PMID:17107617
- MRS2: null, systematic mutation set PMID:17107617
- THR1: null, systematic mutation set PMID:17107617
- SWF1: null, systematic mutation set PMID:17107617
- ECM33: null, systematic mutation set PMID:17107617
- YNL198C: null, systematic mutation set PMID:17107617
- OPT2: null, systematic mutation set PMID:17107617
- HDA2: null, systematic mutation set PMID:17107617
- ERV41: null, systematic mutation set PMID:17107617
- SLP1: null, systematic mutation set PMID:17107617
- DDR2: null, systematic mutation set PMID:17107617
- RDI1: null, systematic mutation set PMID:17107617
- TOM5: null, systematic mutation set PMID:17107617
- SFL1: null, systematic mutation set PMID:17107617
- MSD1: null, systematic mutation set PMID:17107617
- FAB1: null, systematic mutation set PMID:17107617
- MRX10: null, systematic mutation set PMID:17107617
- RPS11A (40S ribosomal protein uS17 RPS11A): null, systematic mutation set PMID:17107617
- MFA1 (mating pheromone a): null, systematic mutation set PMID:17107617
- PET117 (Pet117p): null, systematic mutation set PMID:17107617
- LYP1: null, systematic mutation set PMID:17107617
- KRE1: null, systematic mutation set PMID:17107617
- FYV1: null, systematic mutation set PMID:17107617
- PTP3: null, systematic mutation set PMID:17107617
- MGR1: null, systematic mutation set PMID:17107617
- PHM8: null, systematic mutation set PMID:17107617
- PET122: null, systematic mutation set PMID:17107617
- MHR1: null, systematic mutation set PMID:17107617
- RAV1 (Rav1p): null, systematic mutation set PMID:17107617
- UTH1: null, systematic mutation set PMID:17107617
- MET22: null, systematic mutation set PMID:17107617
- APL5: null, systematic mutation set PMID:17107617
- YNL226W: null, systematic mutation set PMID:17107617
- CTK1: null, systematic mutation set PMID:17107617
- PKR1: null, systematic mutation set PMID:17107617
- PEX17: null, systematic mutation set PMID:17107617
- SRB8: null, systematic mutation set PMID:17107617
- RPL14A: null, systematic mutation set PMID:17107617
- ATP15: null, systematic mutation set PMID:17107617
- SOD2 (superoxide dismutase SOD2): null, systematic mutation set PMID:17107617
- SNQ2: null, systematic mutation set PMID:17107617
- VMA5: null, systematic mutation set PMID:17107617
- YPR099C: null, systematic mutation set PMID:17107617
- CCZ1: null, systematic mutation set PMID:17107617
- SRL1: null, systematic mutation set PMID:17107617
- YDR042C: null, systematic mutation set PMID:17107617
- ARO1 (pentafunctional protein ARO1p): null, systematic mutation set PMID:17107617
- YTA7: null, systematic mutation set PMID:17107617
- PEP4 (proteinase A): null, systematic mutation set PMID:17107617
- YOR296W: null, systematic mutation set PMID:17107617
- SDH5: null, systematic mutation set PMID:17107617
- MED2: null, systematic mutation set PMID:17107617
- WHI5: null, systematic mutation set PMID:17107617
- VPS5 (sorting nexin 1): null, systematic mutation set PMID:17107617
- ATG34 (Atg34p): null, systematic mutation set PMID:17107617
- RSM19: null, systematic mutation set PMID:17107617
- TAT2: null, systematic mutation set PMID:17107617
- SDS24 (Sds24p): null, systematic mutation set PMID:17107617
- TRM3: null, systematic mutation set PMID:17107617
- NUP2: null, systematic mutation set PMID:17107617
- VMA10: null, systematic mutation set PMID:17107617
- MAM1: null, systematic mutation set PMID:17107617
- LOA1: null, systematic mutation set PMID:17107617
- VMA22: null, systematic mutation set PMID:17107617
- VPH2: null, systematic mutation set PMID:17107617
- YKR047W: null, systematic mutation set PMID:17107617
- YOL075C (uncharacterized protein): null, systematic mutation set PMID:17107617
- MRP51: null, systematic mutation set PMID:17107617
- VAM10: null, systematic mutation set PMID:17107617
- VTC4: null, systematic mutation set PMID:17107617
- VMA16: null, systematic mutation set PMID:17107617
- SSA4: null, systematic mutation set PMID:17107617
- VMA11 (H(+)-transporting V0 sector ATPase subunit c'): null, systematic mutation set PMID:17107617
- ECM18: null, systematic mutation set PMID:17107617
- NUP60 (FG-nucleoporin NUP60): null, systematic mutation set PMID:17107617
- TIM18: null, systematic mutation set PMID:17107617
- VAC14: null, systematic mutation set PMID:17107617
- VPS24: null, systematic mutation set PMID:17107617
- MLP1 (Mlp1p): null, systematic mutation set PMID:17107617
- PLC1: null, systematic mutation set PMID:17107617
- PFK2: null, systematic mutation set PMID:17107617
- SPT21 (Spt21p): null, systematic mutation set PMID:17107617
- CBC2: null, systematic mutation set PMID:17107617
- ERV46: null, systematic mutation set PMID:17107617
- VPS34: null, systematic mutation set PMID:17107617
- IRC11: null, systematic mutation set PMID:17107617
- HRQ1: null, systematic mutation set PMID:17107617
- SPF1: null, systematic mutation set PMID:17107617
- YPT7: null, systematic mutation set PMID:17107617
- GCN5: null, systematic mutation set PMID:17107617
- NRG1: null, systematic mutation set PMID:17107617
- SSN8: null, systematic mutation set PMID:17107617
- ACL4: null, systematic mutation set PMID:17107617
- VPS73: null, systematic mutation set PMID:17107617
- RPN10: null, systematic mutation set PMID:17107617
- RPS14A: null, systematic mutation set PMID:17107617
- THP1: null, systematic mutation set PMID:17107617
- PEX6: null, systematic mutation set PMID:17107617
- OCA6: null, systematic mutation set PMID:17107617
- KAP120: null, systematic mutation set PMID:17107617
- NOT5: null, systematic mutation set PMID:17107617
- ORM2: null, systematic mutation set PMID:17107617
- ADE1: null, systematic mutation set PMID:17107617
- SDS3: null, systematic mutation set PMID:17107617
- DEF1: null, systematic mutation set PMID:17107617
- RTC5: null, systematic mutation set PMID:17107617
- ILM1: null, systematic mutation set PMID:17107617
- MEK1: null, systematic mutation set PMID:17107617
- UME1: null, systematic mutation set PMID:17107617
- RPS10A: null, systematic mutation set PMID:17107617
- HPR1: null, systematic mutation set PMID:17107617
- PFK1: null, systematic mutation set PMID:17107617
- GPR1: null, systematic mutation set PMID:17107617
- VPS1: null, systematic mutation set PMID:17107617
- TUF1: null, systematic mutation set PMID:17107617
- BLS1: null, systematic mutation set PMID:17107617
- FUN12 (translation initiation factor eIF5B): null, systematic mutation set PMID:17107617
- SPE2: null, systematic mutation set PMID:17107617
- RXT3: null, systematic mutation set PMID:17107617
- YOR333C: null, systematic mutation set PMID:17107617
- SFG1 (Sfg1p): null, systematic mutation set PMID:17107617
- VAM3: null, systematic mutation set PMID:17107617
- YAT2 (carnitine O-acetyltransferase YAT2): null, systematic mutation set PMID:17107617
- VPS30: null, systematic mutation set PMID:17107617
- SPO19: null, systematic mutation set PMID:17107617
- SCT1: null, systematic mutation set PMID:17107617
- RAM1: null, systematic mutation set PMID:17107617
- MSH5: null, systematic mutation set PMID:17107617
- CCR4: null, systematic mutation set PMID:17107617
- SIR3: null, systematic mutation set PMID:17107617
- YER084W: null, systematic mutation set PMID:17107617
- FRA1: null, systematic mutation set PMID:17107617
- ATG12: null, systematic mutation set PMID:17107617
- VMA3: null, systematic mutation set PMID:17107617
- BUD23: null, systematic mutation set PMID:17107617
- YDR249C: null, systematic mutation set PMID:17107617
- FKS1: null, systematic mutation set PMID:17107617
- URE2: null, systematic mutation set PMID:17107617
- DID4: null, systematic mutation set PMID:17107617
- TRF5: null, systematic mutation set PMID:17107617
- GUD1: null, systematic mutation set PMID:17107617
- PYK2: null, systematic mutation set PMID:17107617
- YLR358C: null, systematic mutation set PMID:17107617
- VPH1: null, systematic mutation set PMID:17107617
- PUS7: null, systematic mutation set PMID:17107617
- GRX3 (monothiol glutaredoxin GRX3): null, systematic mutation set PMID:17107617
- VTC2: null, systematic mutation set PMID:17107617
- VPS54: null, systematic mutation set PMID:17107617
- RIM21: null, systematic mutation set PMID:17107617
- YDR248C: null, systematic mutation set PMID:17107617
- ECM30 (Ecm30p): null, systematic mutation set PMID:17107617
- MSR1 (arginine--tRNA ligase MSR1): null, systematic mutation set PMID:17107617
- RAD61: null, systematic mutation set PMID:17107617
- SPH1: null, systematic mutation set PMID:17107617
- YVC1: null, systematic mutation set PMID:17107617
- YOR283W: null, systematic mutation set PMID:17107617
- YDL162C: null, systematic mutation set PMID:17107617
- TIF3: null, systematic mutation set PMID:17107617
- IRS4: null, systematic mutation set PMID:17107617
- YDR278C: null, systematic mutation set PMID:17107617
- AVT6: null, systematic mutation set PMID:17107617
- UBR1 (E3 ubiquitin-protein ligase UBR1): null, systematic mutation set PMID:17107617
- PEP12: null, systematic mutation set PMID:17107617
- APM3: null, systematic mutation set PMID:17107617
- GEM1: null, systematic mutation set PMID:17107617
